Organism: Rattus norvegicus
Source: Gene Ontology annotations
Aspect: biological process
Evidence codes: IBA biological aspect of ancestor; IC inferred by curator; IDA direct assay; IEA electronic annotation; IMP mutant phenotype; ISO sequence orthology; ISS sequence or structural similarity; NAS non-traceable author statement; TAS traceable author statement

Genes annotated directly (20):
- Abcf1 (ATP binding cassette subfamily F member 1): involved in, NAS PMID:10931828
- Akt1 (AKT serine/threonine kinase 1): involved in, IMP PMID:10400692; IMP PMID:9632753
- Egfr (epidermal growth factor receptor): involved in, IDA PMID:12107054
- Eif2b1: involved in, IDA PMID:3818593
- Eif2b3: involved in, TAS PMID:9798914; IEA
- Eif4g1: involved in, ISO
- Mrpl10 (mitochondrial ribosomal protein L10): involved in, ISS; IBA
- Mrpl41 (mitochondrial ribosomal protein L41): involved in, ISS; IBA; ISO
- Mtif2 (mitochondrial translational initiation factor 2): involved in, TAS PMID:12932832
- Rpl10a (ribosomal protein L10A): involved in, IDA PMID:3044828; IEA
- Rpl13 (ribosomal protein L13): involved in, NAS PMID:8198561; IEA
- Rpl24 (ribosomal protein L24): acts upstream of or within, IC PMID:8048931; ISO
- Rpl41 (ribosomal protein L41): involved in, TAS PMID:7575549; IEA
- Rps15 (ribosomal protein S15): involved in, TAS PMID:2044758; IEA
- Rps16 (ribosomal protein S16): involved in, TAS PMID:2016298; IEA
- Rps23 (ribosomal protein S23): involved in, IEA; ISS; IBA; ISO
- Rps28 (ribosomal protein S28): involved in, TAS PMID:1679328; IEA
- Rps3a (ribosomal protein S3a): involved in, IEA; ISS; IBA; ISO
- Rps4x (ribosomal protein S4, X-linked): involved in, IEA; IBA; ISO
- Rps5 (ribosomal protein S5): involved in, IEA; IBA; ISO

Genes annotated directly: involved in, IEA (375):
AABR07005886.1 AABR07016623.1 AABR07026048.1 AABR07027810.4 AABR07029559.1 AABR07034641.1 AABR07058937.1 AC118772.1 Acbd7 Cnbd2 Colec11 Cpeb1 Cpeb3 Cpeb4 Eef2 Eif1ax Eif4g2 ENSRNOG00000062505 ENSRNOG00000062837 ENSRNOG00000062965 ENSRNOG00000063280 ENSRNOG00000063555 ENSRNOG00000063680 ENSRNOG00000064104 ENSRNOG00000064147
ENSRNOG00000064330 ENSRNOG00000064342 ENSRNOG00000064380 ENSRNOG00000065197 ENSRNOG00000065243 ENSRNOG00000065414 ENSRNOG00000065455 ENSRNOG00000065465 ENSRNOG00000065560 ENSRNOG00000065584 ENSRNOG00000065947 ENSRNOG00000066115 ENSRNOG00000066143 ENSRNOG00000066450 ENSRNOG00000067315 ENSRNOG00000067543 ENSRNOG00000067581 ENSRNOG00000067804 ENSRNOG00000067940 ENSRNOG00000068713 ENSRNOG00000068731 ENSRNOG00000068755 ENSRNOG00000068920 ENSRNOG00000069159 ENSRNOG00000069188
ENSRNOG00000069263 ENSRNOG00000069279 ENSRNOG00000069359 ENSRNOG00000069365 ENSRNOG00000069588 ENSRNOG00000069758 ENSRNOG00000069788 ENSRNOG00000069871 ENSRNOG00000070067 ENSRNOG00000070246 ENSRNOG00000070276 ENSRNOG00000070379 ENSRNOG00000070598 ENSRNOG00000070699 ENSRNOG00000070965 ENSRNOG00000071030 ENSRNOG00000071088 ENSRNOG00000071110 ENSRNOG00000071112 ENSRNOG00000071151 Eprs1 Faul1 Gfm1 Gfm2 Guf1
Ins2 LOC100359505 LOC100359922 LOC100360491 LOC100361180 LOC100361259 LOC100362366 LOC100362400 LOC100364427 LOC100910017 LOC100910180 LOC100910714 LOC100911728 LOC100912027 LOC102547853 LOC102548189 LOC102548369 LOC102548890 LOC102550534 LOC102550668 LOC102550734 LOC102551889 LOC102553078 LOC102554055 LOC102554669
LOC102555173 LOC102555506 LOC103690796 LOC103691053 LOC103693494 LOC108348552 LOC108349835 LOC108350082 LOC108350531 LOC108350588 LOC108351200 LOC120093118 LOC120093238 LOC120093247 LOC120093557 LOC120094652 LOC120095010 LOC120095270 LOC120095889 LOC120096182 LOC120096991 LOC120097492 LOC120097744 LOC120098629 LOC120099964
LOC120100003 LOC120100542 LOC120100647 LOC120101775 LOC120102453 LOC120103001 LOC120103572 LOC134478821 LOC134478854 LOC134480154 LOC134480185 LOC134480273 LOC134480302 LOC134480573 LOC134480579 LOC134480843 LOC134484045 LOC134484054 LOC134484062 LOC134484088 LOC134485591 LOC134485594 LOC134485599 LOC134485939 LOC134486414
LOC134486536 LOC134486654 LOC134486984 LOC148000303 Mettl17 Mrpl1 Mrpl13 Mrpl14 Mrpl15 Mrpl16 Mrpl17 Mrpl18 Mrpl19 Mrpl2 Mrpl20 Mrpl23 Mrpl3 Mrpl32 Mrpl33 Mrpl34 Mrpl35 Mrpl36 Mrpl37 Mrpl4 Mrpl47
Mrpl49 Mrpl9 Mrps11 Mrps14 Mrps15 Mrps16 Mrps17 Mrps18a Mrps18b Mrps18c Mrps2 Mrps21 Mrps23 Mrps30 Mrps6 Mrps9 Mrrf Mtrf1 Nars1 Qars1 Qrsl1 Rars2 RGD1562890 Rpl10al1 Rpl10al2
Rpl10al3 Rpl10l Rpl13a Rpl13l1 Rpl14 Rpl14l2 Rpl15 Rpl15l1 Rpl15l3 Rpl17 Rpl17-ps11 Rpl17l3 Rpl17l5 Rpl18 Rpl18a Rpl18al1 Rpl19 Rpl19l4 Rpl21 Rpl21l1 Rpl21l2 Rpl21l3 Rpl21l6 Rpl22 Rpl22l1
Rpl22l2 Rpl22l3 Rpl22l4 Rpl23 Rpl23a Rpl23al1 Rpl23al2 Rpl23al4 Rpl23al6 Rpl23al7 Rpl23al8 Rpl23al9 Rpl26 Rpl27 Rpl27al2 Rpl27al7 Rpl27l1 Rpl27l2 Rpl27l7 Rpl28 Rpl28l2 Rpl28l4 Rpl31 Rpl31l12 Rpl31l14
Rpl31l15 Rpl31l2 Rpl31l7 Rpl31l9 Rpl32 Rpl32l2 Rpl32l3 Rpl32l5 Rpl34 Rpl34l1 Rpl34l2 Rpl35 Rpl35a Rpl35al10 Rpl35al11 Rpl35al2 Rpl35al3 Rpl35al5 Rpl35al6 Rpl35al7 Rpl35al8 Rpl35l1 Rpl35l2 Rpl36 Rpl36a
Rpl36al1 Rpl36l2 Rpl36l3 Rpl36l5 Rpl36l6 Rpl36l7 Rpl37 Rpl37a Rpl37l1 Rpl37l2 Rpl37l4 Rpl38 Rpl38l1 Rpl38l3 Rpl38l4 Rpl38l5 Rpl39 Rpl39l1 Rpl39l2 Rpl39l3 Rpl39l4 Rpl4 Rpl5 Rpl5l1 Rpl6
Rpl8 Rpl8l1 Rpl9 Rps11 Rps11l1 Rps12 Rps12l1 Rps12l10 Rps12l11 Rps12l12 Rps12l2 Rps12l4 Rps12l5 Rps12l7 Rps12l8 Rps13 Rps13l1 Rps15a Rps15al2 Rps15al4 Rps15al7 Rps16-ps7 Rps16l1 Rps17 Rps17l2
Rps18 Rps18l1 Rps18l2 Rps18l3 Rps18l5 Rps19 Rps19l3 Rps19l4 Rps20 Rps20l1 Rps20l2 Rps20l3 Rps20l4 Rps21 Rps24 Rps24-ps17 Rps24-ps18 Rps24-ps19 Rps24l3 Rps24l7 Rps26 Rps26-ps12 Rps26-ps13 Rps26l4 Rps26l6
Rps27a Rps28-ps4 Rps28-ps5 Rps29 Rps29-ps19 Rps29-ps20 Rps29-ps21 Rps3 Rps35al1 Rps3l1 Rps6 Rps7 Rps8 Rps8-ps17 Rps8l1 Rps9 Rps9l1 Rpsa Sepsecs Sertm2 Smim43 Snhg7 Uba52 Uba52l1 Wars1

Genes annotated directly: involved in, IEA; IBA (33):
Mrpl22, Mrps12, LOC100365839, LOC108349436, Rpl12l2, LOC102555453, Rpl10, LOC120100611, ENSRNOG00000070133, Mrps5, Rps2-ps17, Mrpl11, Rpl10-ps14, Rps2, Rps2-ps42, Mrpl24, Rps27, Rps23l1, Mrpl27, Rpl11, LOC100359613, Mrpl12, Rps14, Rpl3, Rps27l3,
LOC108353425, Rps27l, Rps23-ps11, Mrpl30, Rpl12, LOC120101650, Rpl3l, Mrps7

Genes annotated directly: acts upstream of or within, ISO | involved in, IEA (5):
- LOC108351703 (60S ribosomal protein L27a-like)
- Rpl27a (ribosomal protein L27A)
- Rpl27al3 (ribosomal protein L27A like 3)
- Rpl27al5 (ribosomal protein L27A like 5)
- Rpl29 (ribosomal protein L29)

Genes annotated directly: acts upstream of or within, ISO (11):
Mrpl57, Eif2ak3, Eif2s1, Secisbp2, Eif2ak2, Elp6, Eif3m, Rbm3, Mrpl51, Eif2a, Rack1

Genes annotated directly: involved in, IBA (10):
Eef1a1, Eef1a2, Srbd1, Mrpl41l1, Hbs1l, Gspt2, Rars1, Eef1a1l2, Gspt1, Eef1a1l1

Further genes annotated to more specific terms (175):
Cars2, Tcf25, Eif3g, Eif2s3, Yars2, LOC102551744, Dcdc2b, AABR07064719.2, Mrpl43, Denr, Slbp, Aars2, Aarsd1, Gars1, Rnf14, Eif3el1, Mtif3, Mars2, Eefsec, Mars1, Trnau1ap, Etf1, Nars2, Rplp1, Zfp598,
Tars2, Skic8, Farsa, Trip4, Mrpl52, Larp1, Lars2, Skic3, Eif3d, Selenow, Eif3c, Lrrc47, Eif4g2l1, Elac1, Skic2, Iars2, Eif4e, Sars1, Zc3h15, Padi6, Yars1, Mrpl48, Pstk, Eif4e1b, Usp10,
Eif5b, Mcts1, Wars2, Eif3h, Mrpl58, ENSRNOG00000066539, Mtg2, Lto1, Ufsp2, Ankzf1, Eef1d, Mrps34, Dalrd3, AABR07006688.2, Vars1, Lars1, Gtpbp2, Eif2b5, Eif4ebp1, Eif3k, Gga2, Ddx3x, Saysd1, Eif1ad, Zmat2,
Ascc3, Mtrfr, Eif4a1, Nemf, Mtres1, Ptcd3, Eef1b2, Eif6, Sars2, Chchd1, Rplp2l2, Kars1, Zc3h15l1, Aars1, Tars1, Ufl1, Eif3a, Eif1, Eif5a2, Pelo, Rplp0l1, Dhx29, Rpl7a, Eif3e, Eif4e2,
Trnt1, Mrps35, Gatb, Eif5, Gcn1, Mrpl45, Klhdc10, Gatc, Eif1a, Gigyf2, Ptrh1, Mrpl44, Eif3j, LOC134485539, Eif2s3y, Eif2b2, Eif4a2, Mrps28, Rpl7, Hars1, Rplp2l3, Dap3, Eif2d, Eif4g3, Ltn1,
Syce2, Ddrgk1, Tars3, Rchy1, Dars2, Eef1g, Ascc2, Vars2, Mtfmt, Mif4gd, Mrps25, Cdk5rap3, Mrps27, Eif3i, Rplp2, Fars2, Eif3b, Eif4e3, Eif1b, Eif2b4, Rplp0, Hars2, Rnf25, Fastkd2, Rpl24l1,
Eif2s2, Rbm4, Gadd45gip1, Ears2l1, Ftsj1, LOC100360522, Eif5a, Dhx33, Iars1, Pars2, Gtpbp1, LOC120094208, Tufm, Cars1, Cdkal1, Eif3f, Rplp1l1, Eif3l, Farsb, Ckap5, Tsfm, Secisbp2l, Mtrf1l, Abce1, Dars1

GO term: translation
The cellular metabolic process in which a protein is formed, using the sequence of a mature mRNA or circRNA molecule to specify the sequence of amino acids in a polypeptide chain. Translation is mediated by the ribosome, and begins with the formation of a ternary complex between aminoacylated initiator methionine tRNA, GTP, and initiation factor 2, which subsequently associates with the small subunit of the ribosome and an mRNA or circRNA. Translation ends with the release of a polypeptide chain from the ribosome.
Identifier: GO:0006412
Synonyms: protein translation
Parent terms: is a macromolecule biosynthetic process; is a protein metabolic process; part of protein biosynthetic process
Child terms with annotated genes: cytoplasmic translation (238); translational initiation (64); translational elongation (68); translational termination (9); tRNA aminoacylation for protein translation (45); mitochondrial translation (48); regulation of translation by machinery localization (1); translation at synapse (7); maintenance of translational fidelity (13)
